microRNA set: negative regulation of planar cell polarity pathway involved in axis elongation (GO:2000041)
Species: Mus musculus
Database: miEAA, GO Annotations indirect mature

microRNAs (11):
mmu-miR-181a-5p, mmu-miR-3076-5p, mmu-miR-335-3p, mmu-miR-466d-5p, mmu-miR-466i-5p, mmu-miR-466k, mmu-miR-466l-5p, mmu-miR-493-3p, mmu-miR-669b-5p, mmu-miR-7b-5p, mmu-miR-9-5p
